AKAP2
Homo sapiens, miEAA, NPInter precursor

microRNAs (3):
- hsa-mir-194-2
- hsa-mir-421
- hsa-mir-99a
